microRNA set: HIST2H2AA4
Species: Homo sapiens
Database: miEAA, miRTarBase mature

microRNAs (33):
- hsa-miR-5001-5p
- hsa-miR-513a-5p
- hsa-miR-27b-3p
- hsa-miR-6781-5p
- hsa-miR-552-3p
- hsa-miR-760
- hsa-miR-34a-5p
- hsa-miR-6822-3p
- hsa-miR-8081
- hsa-miR-1293
- hsa-miR-8057
- hsa-miR-762
- hsa-miR-4498
- hsa-miR-6756-5p
- hsa-miR-6766-5p
- hsa-miR-4483
- hsa-miR-5787
- hsa-miR-6756-3p
- hsa-miR-146a-3p
- hsa-miR-5693
- hsa-miR-27a-3p
- hsa-miR-6745
- hsa-miR-8055
- hsa-miR-1276
- hsa-miR-4505
- hsa-miR-210-5p
- hsa-miR-4492
- hsa-miR-764
- hsa-miR-363-5p
- hsa-miR-4766-5p
- hsa-miR-6748-5p
- hsa-miR-4749-3p
- hsa-miR-3127-3p
